Organism: Aspergillus nidulans FGSC A4
Source: Gene Ontology annotations
Aspect: cellular component
Evidence codes: IBA biological aspect of ancestor; IEA electronic annotation

Genes annotated directly (1):
- ANIA_10853 (uncharacterized protein): part of, IBA

Genes annotated directly: part of, IBA; IEA (4):
ANIA_01335, ANIA_06304, ANIA_08282, ANIA_10756

GO term: TORC2 complex
A protein complex that contains at least TOR (target of rapamycin) and Rictor (rapamycin-insensitive companion of TOR), or orthologs of, in complex with other signaling components. Mediates the phosphorylation and activation of PKB (also called AKT). In Saccharomyces, the complex contains Avo1p, Avo2p, Tsc11p, Lst8p, Bit61p, Slm1p, Slm2p, and Tor2p.
Identifier: GO:0031932
Synonyms: rapamycin and nutrient-insensitive TOR complex; TOR complex 2; TORC 2 complex; TORC2
Parent terms: is a TOR complex
